BCL11A (BCL11 transcription factor A)
Homo sapiens, ChEA3 tissue library, urinary

Content: genes co-expressed with the factor in samples of this tissue

Co-expressed genes (300):
ZC3H4, TLE3, INSM1, LRFN1, PKNOX2, SETD1B, AP000354.2, RPL4P5, CTD-2571E19.3, RP11-274J2.1, GBP1P1, HRK, CDC42SE1, GJD2, DNAJB5P1, RPS2P45, PARP1P1, NBPF17P, RPL27AP5, URB2, AC002069.5, FKBP4P6, RBM20, RP11-388M20.7, PHB1P11,
TNRC18P3, NPM1P14, YY1, ZNF703, RNPS1P1, E2F2, SLC25A1P3, RP11-90H3.1, PBX2P1, PPP1R26P1, ESRRAP1, ZNF598, FOXB1, RPL7AP73, ERICH3, EEF1A1P2, ADIPOR1P2, HSP90AA4P, AC009299.5, PAICSP6, TUBBP1, EIF4A1P7, SKI, FEM1AP2, NXT1P1,
RP5-1107A17.2, SOCS7, AC003006.7, ZNF574, EPHA8, FSCN1P1, RP11-627K11.1, AC093698.1, EEF1A1P8, BICC1, PKD1P6, RPS26P28, HNRNPLP2, RPL7AP11, FCGR2A, BRD1, CEP57L1P1, MAPK8IP2, SCRG1, KMT2B, ACTBP8, RP11-813P10.2, BAG4, FAM90A14, TUBB8P4,
RP11-710M11.1, CSK, PRELID3BP6, DDX3P3, VRK3, RPL7AP30, GAPDHP2, HNRNPCL2, FOXK1, RP11-41L14.1, SMIM45, SDK2, TUBBP10, RPL7P54, RP3-347M6.2, WBP1LP6, SETSIP, RSBN1L, ZNF282, KSR1P1, TBPL2, CTB-33G10.1, EEF1GP5, METTL8P1, XKR6,
CTD-2375G15.1, HMX1, RP11-476M19.1, HSPA8P8, HMGB1P48, HSP90AA2P, ETF1P1, EEF1A1P30, RSPH6A, CELSR2, ZNF536, TASL, RP11-2C24.5, AC037459.4, RPSAP46, NF1P5, ADAM29, MKRN4P, MKNK2P1, NRARP, KMT2D, KIF26A, RREB1, TMEM105, NPM1P33,
RP11-261C10.8, CELF5, BCLAF1P1, RPS2P52, AC006538.4, AJM1, ZZZ3, RPL5P7, NHP2P2, ISL2, PITX1, TLX3, RP11-395C17.1, AC008686.1, FMR1, USH1G, RPL3P8, POMK, P2RY11, BSN, MGC2752, RUNX3, HNRNPFP1, RP11-12D5.5, RP11-6K23.1,
H2AC3P, SPHAR, MNX1, ACTN4P1, DUX4L20, DUX4L22, DUX4L23, DUX4L24, RP11-254A17.1, GFI1, PHB1P3, KCNJ18, RP11-227D13.2, HNRNPCL3, RPL9P18, RPS7P1, GBX2, PPARGC1B, SACK1C, KIF4B, RP1-309K20.6, LMTK2, RP11-278L15.6, ATP1A3, TNRC18P2,
FOXO3B, NBPF25P, RP11-125H8.1, AC007969.5, SPPL3, PRR18, INTS6, AC079250.1, RP11-296P7.4, ELK2AP, LHFPL4, CCDC166, SCAND3, LMTK1, KLHL11, NHSL1, SETP14, BRD3, HECA, GSC2, MED15P9, RPSAP10, FAM90A5, ZNF66, VSNL1,
HNRNPCL4, AC003002.4, RP11-578F21.10, TMEM161BP1, RBM12B, CTD-2033A16.2, AC011530.4, BARX2, KRT15, RPSAP4, SPEN, ATP5F1AP3, NOXO1, ALG14, ZNF219, RP11-166J5.1, RP11-483K5.2, RP3-469D22.1, RP11-561B11.1, SEPTIN7P5, FRMD8P1, NPTX1, KBTBD6, RCC2P7, ZC3H11B,
SEPTIN7P4, GAPDHP20, FOXI3, AC002310.13, RNF169, RP11-552E4.2, RPS2P6, RPSAP2, UBN1, TP53AIP1, RP6-186E3.1, ZIC2, CASKIN1, AC103564.6, RP11-447H19.1, HMGB2P1, BTF3P4, POM121L3P, ZFP64P1, RP11-14K2.1, AC092170.1, SLC25A5P4, RP11-638L3.4, RP5-1128N12.2, AC012354.8,
TLX1, HERC2P10, NUTF2P8, HRC, FAM90A8, NSD1, HNRNPA1P50, PRR12, KRT4, ACTG1P16, GNG13, KRT18P17, RP11-889L3.1, ANP32D, RPL5P1, PIEZO1P2, RP11-206P5.2, GAPDHP61, TICRR, MARVELD2, RP11-274J15.2, POM121L8P, RP11-356O22.4, AL050303.12, PRRC2A,
RP11-296L22.7, EIF4BP8, RP11-713C19.2, CSNK1G2P1, RP11-473P24.2, BCOR, KAT6A, CTD-2384B9.1, RP11-83J16.1, AMER1, TCAF1P1, SYCP3, RP11-454K7.2, KRT18P37, ATF4P4, OSTF1P1, NTN3, RNF168, DUX4L7, RP11-368J22.2, FBXO42, TNRC6B, ZNF807P, RPL21P127, KCTD15
